# nucleic acid transmembrane transporter activity

Organism: Mus musculus
Source: Gene Ontology annotations
Aspect: molecular function
Evidence codes: IDA direct assay

Enables the transfer of nucleic acids from one side of a membrane to the other. Nucleic acids are single or double-stranded polynucleotides involved in the storage, transmission and transfer of genetic information.

Genes annotated directly (1):
- Sidt2 (SID1 transmembrane family, member 2): enables, IDA PMID:27046251

Further genes annotated to more specific terms (2):
- Hnrnpa3 (heterogeneous nuclear ribonucleoprotein A3)
- Sidt1 (SID1 transmembrane family, member 1)

Identifier: GO:0051032
Parent terms: is a nucleobase-containing compound transmembrane transporter activity; is a macromolecule transmembrane transporter activity
Child terms with annotated genes: RNA transmembrane transporter activity (3)
